Organism: Mus musculus
Source: Mouse Genome Informatics, Mammalian Phenotype annotations of single-gene genotypes

Genes whose perturbation gives this phenotype (4):
- Cop1 (COP1, E3 ubiquitin ligase): Cop1<Gt(XR0653)1.1Wtsi>/Cop1<Gt(XR0653)1.1Wtsi> PMID:21403399
- Dnd1 (DND microRNA-mediated repression inhibitor 1): Dnd1<Ter>/? PMID:4692863; Dnd1<Ter>/Dnd1<Ter> PMID:3860691; Dnd1<Ter>/Dnd1<+> PMID:3860691
- Kitl (kit ligand): Kitl<Sl>/Kitl<+>; Kitl<Sl-J>/Kitl<+>
- Trp53 (transformation related protein 53): Trp53<tm1Tyj>/Trp53<tm1Tyj> PMID:16227443

Phenotype: increased testicular teratoma incidence
greater than the expected number of a usually benign tumor found in the testis that is the result of an anomaly of germ cell development, occurring in a specific population in a given time period; teratomas typically contains a diversity of tissues often representing all organ systems such as hair, teeth, bone, thyroid, or nerve tissue
Identifier: MP:0004478
Parent terms: is a increased teratoma incidence; is a increased testis tumor incidence
